# alpha-1,6-mannosyltransferase activity

Organism: Schizosaccharomyces pombe
Source: Gene Ontology annotations
Aspect: molecular function
Evidence codes: IBA biological aspect of ancestor; IDA direct assay; IEA electronic annotation; IMP mutant phenotype; ISS sequence or structural similarity

Catalysis of the transfer of a mannose residue to an oligosaccharide, forming an alpha-(1->6) linkage.

Genes annotated directly (6):
- alg12 (dolichyl-P-Man:Man(7)GlcNAc(2)-PP-dolichyl-alpha-1,6-mannosyltransferase): enables, ISS; IBA
- mnn9 (mannan polymerase complex subunit Mnn9): contributes to, IBA
- gmh4 (alpha-1,2-galactosyltransferase Gmh4): enables, IBA
- gpi18 (dolichyl-phosphate-mannose--glycolipid alpha-mannosyltransferase PIGV): enables, IEA
- anp1 (mannan polymerase I complex subunit Anp1): contributes to, IBA
- och1 (Golgi alpha-1,6-mannosyltransferase Och1): enables, IDA PMID:11231017; IMP PMID:20854854; IEA; IBA

Further genes annotated to more specific terms (1):
- alg2 (mannosyltransferase complex subunit Alg2)

Identifier: GO:0000009
Synonyms: 1,6-alpha-mannosyltransferase activity
Parent terms: is a mannosyltransferase activity
Child terms with annotated genes: initiation-specific glycolipid 1,6-alpha-mannosyltransferase activity (2); dol-P-Man:Man(7)GlcNAc(2)-PP-Dol alpha-1,6-mannosyltransferase activity (1); GDP-Man:Man(2)GlcNAc(2)-PP-Dol alpha-1,6-mannosyltransferase activity (1); dol-P-Man:Man(1)GlcN-acyl-PI alpha-1,6-mannosyltransferase activity (1)
